Transcription factor: ZNF483 (zinc finger protein 483)
Species: Homo sapiens
Database: ChEA3 tissue library, circulatory
Content: genes co-expressed with the factor in samples of this tissue

Co-expressed genes (300):
ZNF793, PRDM7, SLFN12L, MGAT4C, RP11-33B1.1, GPRASP1, GALR1, GABPB2, C2orf92, IYD, C8orf34, SNX29P2, SLC14A2, RABGAP1L, FAM221A, ZNF774, SLC27A5, INO80D, CTD-2554C21.2, ZNF554, AP4S1, MTO1, SMIM8, TPRXL, ZNF383,
CCDC30, MYCBPAP, ARHGAP15, MTRFR, PGBD2, C12orf76, TRIM52, ZNF571, SEC14L5, MUC20, CDKL5, SPATA6L, ZNF519, GCSAML, AC009060.1, ZNF33A, BBIP1, ETF1P2, TMC2, BCO2, GLB1L3, RP11-453N18.1, ZNF345, CATSPER2, RASEF,
ZNF430, ZNF91, SACK1F, EYS, TMEM236, NRDE2, SAG, CTD-2311M21.2, TCF23, CCDC125, TRMT9B, RP5-1000K24.2, KCNJ5, CCDC7, PCDHA4, ZNF546, KANSL1L, ZNF37BP, C6orf163, ZNF431, ZNF891, ZNF141, TMEM213, QTMAN, CCDC144CP,
ST8SIA5, MAGI2, MCF2L2, CYB5R5, ZNF471, ZNF529, ZNF506, SOX6, PRELP, DRC8, KIR3DX1, ZNF154, MPP7, C4orf36, FAM47E, OLA1P3, STARD9, ZNF43, TEX35, FAM227A, ASH1L, TUT4, PLEKHM3, SPN, PGR,
STK33, ZNF675, TRAPPC3L, SRGAP3, LCOR, ZC3H6, FGF13, PPARGC1B, ZNF670-ZNF695, PDE6A, CORIN, CHRM5, AL023806.1, ACOT11, PTBP2, PPP2R2B, UNC13C, HTN1, WFDC1, PLEKHA5, ZNF518A, NKAPP1, SLC71A3P, ABCA5, C4BPB,
SFXN2, GADL1, ANKLE1, ZNF347, HLA-DQA1, HYCC2, KLRD1, RP11-455G16.1, MRPS17P1, SFT2D2, RP1-76C18.1, CMKLR1, ZNF283, RP11-153M7.3, CCDC200, ZNF382, RNPC3, SPINK9, SGK3, ACSBG1, ZBTB20, ZDHHC15, XKR4, PARGP1, WHAMMP3,
FYB2, RERG, CFAP74, GREB1, ARHGAP26, AC008914.1, N4BP2L2, TET1, AC073333.1, ZNF652, PCDHB16, GNAL, TC2N, KCNV1, GOLGA2P5, ADGRG2, DMAC2L, CCDC171, RALGAPA1, ATCAY, NXNL2, MED9, PGM5P2, ZNF875, AKR1B15,
RP11-1110J8.1, B3GAT1, C5AR2, SPRYD4, GTF2IRD2, RP11-646I6.3, SPIB, CPEB3, AP002962.1, POLR1HASP, HLA-L, TMEM116, AC024560.3, TRIM73, NOPCHAP1, EFCAB6, UNC80, KLF8, ZNF445, ZFP14, ZNF844, ABO, POU5F2, DGCR5, CRLF3,
MTND4P7, CHRNA7, AC004076.7, CCDC122, SIGLEC8, RHD, RPS6KA5, SPP2, CAPS2, SSBP2, CFLAR, GPR155, REL, XRCC2, TMEM71, DELEC1, SIDT1, ACBD7, RP11-504P24.3, DENND1B, CYB5R4, ZNF224, ASPA, TMEM182, SCAPER,
OPRD1, PLG, FAM227B, SYNE2, CEP83, CCDC169, PPP2R5C, KIAA0825, PIK3R1, TMEM212, ENOSF1, GPATCH2L, BLOC1S6, LINC02898, RPAP2, LDLRAD4, ZNF680, ADCY2, AGO3, CD302, C2orf81, KCNB1, RP11-307A17.2, DPH6, DIP2C-AS1,
CNTNAP2, PRRG4, GARNL3, ZNF850, CFAP92, KPNA5, AVIL, L3MBTL4, AKAP19, NWD1, ARID2, ADH4, PPP5D1P, UBN2, RPS20P22, ZFP82, SYCP3, EFCAB5, EFCAB13, ZNF791, ABHD12B, CD180, ERVW-1, RGS22, ZNF788P,
PTGR2, CMSS1, DAPK2, SCIMP, HCAR1, ZNF814, TTC34, RP11-1023L17.1, ANKUB1, CFAP221, RSBN1, SERPINA10, ADAMTSL3, NIBAN3, ACSM2B, DDHD1, SLC9A4, SPTLC3, TPH2, CYP46A1, PLEKHD1, ZKSCAN3, KIAA2012, BDH1, FAM228B
